Mo(VI)-molybdopterin cytosine dinucleotide biosynthetic process
Escherichia coli K-12, Gene Ontology annotations

The chemical reactions and pathways resulting in the formation of Mo(VI)-molybdopterin cytosine dinucleotide.

Identifier: GO:1902760
Synonyms: Mo(VI)-molybdopterin cytosine dinucleotide anabolism; Mo(VI)-molybdopterin cytosine dinucleotide biosynthesis; Mo(VI)-molybdopterin cytosine dinucleotide formation; Mo(VI)-molybdopterin cytosine dinucleotide synthesis; Mo-molybdopterin-cytosine-dinucleotide cofactor biosynthetic process
Parent terms: is a Mo-molybdopterin cofactor biosynthetic process; is a nucleotide biosynthetic process
Aspect: biological process
Evidence codes: IBA biological aspect of ancestor; IDA direct assay

Genes annotated directly (1):
- mocA (molybdenum cofactor cytidylyltransferase): acts upstream of or within, IDA PMID:19542235 | involved in, IBA
